microRNA set: RP11-282O18.6
Species: Homo sapiens
Database: miEAA, NPInter precursor

microRNAs (2):
- hsa-mir-32
- hsa-mir-137
